Organism: Caenorhabditis elegans
Source: WormEnrichr library Coexpression Predicted GO Biological Process 2018
Set type: genes predicted for the term from their co-expression with genes already linked to it

Genes (200):
aagr-1, aagr-2, abf-2, abhd-5.1, abt-4, acl-12, acl-7, acox-1.4, acox-3, acy-4, aex-1, aman-3, asm-2, asp-3, asp-4, asp-5, asp-6, avr-15, B0252.1, B0303.11, bar-1, bas-1, C01B10.3, C18B2.4, C26B9.5,
C26C6.9, C31H5.6, C49C3.9, cat-4, catp-1, catp-3, catp-7, cbl-1, cdr-1, cdr-2, cdr-4, cgt-2, clc-1, clp-4, cnnm-2, cpr-3, cpt-3, cpz-2, cri-2, ctl-2, ctsa-1.1, ctsa-1.2, ctsa-2, cup-16, cyp-33C3,
cyp-33C4, cyp-33C6, cyp-33C7, cyp-33C8, cyp-33C9, cyp-33E1, cyp-33E2, cyp-33E3, cyp-34A2, cyp-34A5, cyp-34A7, cyp-34A8, cyp-34A9, cyp-35A1, cyp-35A2, cyp-35A3, cyp-35A4, cyp-35B1, cyp-35B2, cyp-35B3, cyp-35C1, D2030.2, dach-1, dhp-1, dpy-31,
ets-9, F09G2.1, F11F1.1, F19C7.2, F20G2.5, F25E2.3, F35C8.5, F35F10.1, F47E1.2, F56F10.1, faah-1, fat-2, fat-3, fat-4, fat-5, fat-6, flr-1, fshr-1, ftn-1, gba-1, gcp-2.1, glc-1, glna-1, glna-2, gob-1,
gpd-3, gtl-1, hacl-1, hen-1, hizr-1, ipla-2, itr-1, jun-1, K07E3.4, K08D8.5, kcc-2, kgb-2, kin-16, klf-1, lec-8, let-23, lfe-2, lgc-32, lgmn-1, lin-18, lipl-4, lipl-5, lys-2, lys-7, mdl-1,
msi-1, nas-5, ncr-1, nekl-2, nhr-8, nhr-80, nhx-4, nlp-40, npr-28, nrf-5, nspg-6, osm-11, pah-1, pbo-4, pck-2, pcp-1, pept-3, pgp-11, pgp-3, pmt-1, pqm-1, prx-13, ptr-20, pyk-2, R02F2.8,
R07E3.1, R07E3.4, R08F11.1, R09F10.1, R11F4.1, scrm-1, sek-4, slc-17.4, slc-17.6, slc-9B.2, sma-10, sma-4, smf-3, smp-2, sod-4, spl-3, spp-1, srdh-1, srp-6, srp-8, sta-2, sulp-2, sulp-7, sulp-8, swt-1,
swt-6, syx-2, tbh-1, tdo-2, thn-2, tmem-135, ttm-2, twk-1, twk-34, twk-5, vamp-8, vglu-3, vhp-1, Y105C5A.24, Y32F6A.5, Y40H7A.10, Y43C5A.3, Y47G6A.5, Y4C6B.2, Y51A2D.13, Y51B9A.9, Y70G10A.3, Y7A5A.1, zipt-2.1, ZK550.6

Gene set: exogenous drug catabolic process (GO:0042738)
